Organism: Drosophila melanogaster
Source: Gene Ontology annotations
Aspect: biological process
Evidence codes: IEA electronic annotation

Genes annotated directly: involved in, IEA (7):
CG14507 CG3009 CG30503 CG42237 GIIIspla2 GXIVsPLA2 sPLA2

GO term: arachidonate secretion
The controlled release of arachidonic acid from a cell or a tissue.
Identifier: GO:0050482
Synonyms: arachidonic acid secretion
Parent terms: is a icosanoid secretion; is a arachidonate transport
